Organism: Homo sapiens
Source: GeneSigDB
Tissue: Lung not cancer
Study organism: Human
Platform: affy_HuGeneFL
Source paper: PMID 15284076, TableE31

Genes (79):
ACVRL1, AGTR1, ALCAM, ALDH4A1, ALDH5A1, ANP32A, ATP6V1A, BAD, BECN1, CAPN2, CD72, COL14A1, COPS5, CREB1, CXCL12, DHODH, DOCK2, DSTN, EFNB1, EIF2S2, EXOSC9, FBLN2, FH, FKBP2, GARS1,
GOT2, GYPC, HLA-DMA, IFNGR1, IL2RG, IP6K1, IQGAP1, IRF1, ITPK1, KLHDC10, KRR1, LBR, LRPPRC, MAP4, MEIS3P2, METAP1, MLH1, NCKAP1L, NR2C1, NUCB1, NUP88, P2RY1, PEX19, PGC, PIGH,
PLCB2, PMP22, POLB, PON2, PSMC1, PSMD6, PTEN, PWP1, PWP2, RAB8A, RAC1, RHOC, RNPS1, SARS1, SEC14L1, SET, SF3B3, SLCO2A1, SMARCA4, SNRPB2, SRP9, SRSF4, STAT2, TARBP2, TCOF1,
TEAD4, TM9SF4, TMEM97, TOMM20

Signature: Lung_not_cancer_Golpon04_84genes
Table E3: Differences in expression between NML and EML
